# Muscle-derived cell, Skeletal muscle

Organism: Homo sapiens
Source: CellMarker 2.0
Tissue: Skeletal muscle
Condition: normal

Marker genes (5):
- CD34 (CD34 molecule): experiment (PMID 19362337, 19912190)
- KIT (KIT proto-oncogene, receptor tyrosine kinase): reported as CD117; experiment (PMID 19362337)
- NCAM1 (neural cell adhesion molecule 1): reported as CD56; experiment (PMID 19912190)
- VCAM1 (vascular cell adhesion molecule 1): experiment (PMID 19362337)
- VEGFR-2: experiment (PMID 19362337)

Papers: Isolation and characterization of human muscle-derived cells. Urology 2009 (PMID 19362337) | Purification of human muscle-derived cells using an immunoselective method for potential use in urological regeneration. BJU international 2009 (PMID 19912190)
